# STAT6 (signal transducer and activator of transcription 6)

Organism: Homo sapiens
Source: TransmiR v3, literature

Activated microRNAs (3):
- hsa-mir-425: Rheumatoid arthritis synovial fibroblasts, ChIP, Luciferase reporter assay; PMID 35536531
- hsa-mir-142: PMID 26436920
- hsa-mir-342: PMID 27245778
